Organism: Homo sapiens
Source: Comparative Toxicogenomics Database

Therapeutic target genes (2):
- ALB (albumin): PMID 12239465
- CSF3 (colony stimulating factor 3): PMID 11321886

Marker or mechanism genes (41):
- ORM2 (orosomucoid 2): PMID 34142820
- RB1 (RB transcriptional corepressor 1): PMID 25811541
- PARP1 (poly(ADP-ribose) polymerase 1): PMID 25811541
- CRP (C-reactive protein): PMID 34142820
- CUL4A (cullin 4A): PMID 25811541
- PML (PML nuclear body scaffold): PMID 25811541
- NEDD4 (NEDD4 E3 ubiquitin protein ligase): PMID 25811541
- HLA-B (major histocompatibility complex, class I, B): PMID 15057820, 15743917, 16538176, 18855540, 19694795
- MIF (macrophage migration inhibitory factor): PMID 9372356
- CFP (complement factor properdin): PMID 34142820
- CUL1 (cullin 1): PMID 25811541
- LBP (lipopolysaccharide binding protein): PMID 34142820
- CTNNB1 (catenin beta 1): PMID 25811541
- PROS1 (protein S): PMID 34142820
- NUCB1 (nucleobindin 1): PMID 25811541
- ELMO1 (engulfment and cell motility 1): PMID 25811541
- CELF2 (CUGBP Elav-like family member 2): PMID 25811541
- DERL1 (derlin 1): PMID 25811541
- FBXO6 (F-box protein 6): PMID 25811541
- HLA-C (major histocompatibility complex, class I, C): PMID 19629158
- RBX1 (ring-box 1): PMID 25811541
- CAV1 (caveolin 1): PMID 25811541
- SELENOS (selenoprotein S): PMID 25811541
- HLA-A (major histocompatibility complex, class I, A): OMIM 608579
- EP300 (EP300 lysine acetyltransferase): PMID 25811541
- NOS2 (nitric oxide synthase 2): PMID 10620138
- COPS5 (COP9 signalosome subunit 5): PMID 25811541
- IFNG (interferon gamma): PMID 25811541
- ORM1 (orosomucoid 1): PMID 34142820
- LRG1 (leucine rich alpha-2-glycoprotein 1): PMID 34142820
- PSMC5 (proteasome 26S subunit, ATPase 5): PMID 25811541
- IFNA2 (interferon alpha 2): PMID 25811541
- CFHR1 (complement factor H related 1): PMID 34142820
- VWF (von Willebrand factor): PMID 34142820
- PTGER3 (prostaglandin E receptor 3): PMID 21966456
- C1QA (complement C1q A chain): PMID 34142820
- C1QC (complement C1q C chain): PMID 34142820
- PTGIS (prostaglandin I2 synthase): PMID 25811541
- APCS (amyloid P component, serum): PMID 34142820
- MIR18A (microRNA 18a): PMID 34142820
- VCP (valosin containing protein): PMID 25811541

Disease: Stevens-Johnson Syndrome
Identifier: MESH:D013262
